abnormal inner cell mass apoptosis
Mus musculus (genes given as human orthologs), Harmonizome dataset MPO Gene-Phenotype Associations

the cells of the blastocyst that develop into the body of the embryo are undergoing programmed cell death (Mammalian Phenotype Ontology, MP_0010380)

Link: http://www.informatics.jax.org/searches/Phat.cgi?id=MP:0010380
Set type: phenotype
Association: gene-phenotype associations from phenotyping studies of knockout mice
Measurement: association by various assays depending on phenotype

Genes (27):
AHCTF1, CDK7, CDX2, CHORDC1, COPS5, DAB2, DAD1, DMBT1, GINS1, GINS4, HSPA5, KAT8, MAD2L1, NANOG, NBN, NCAPG2, NLE1, NUSAP1, ODC1, PRPF19, SMARCA5, SMARCB1, TAF10, TERF1, UBA3,
UBE2I, ZPR1
